OSR1 (odd-skipped related transcription factor 1)
Homo sapiens, ChEA3 tissue library, colon

Content: genes co-expressed with the factor in samples of this tissue

Co-expressed genes (300):
NKX3-2, GLP2R, KIT, LY6H, BCHE, GPR20, ETV1, NPY, HAND1, CTSLP8, RP11-513O17.1, NPR3, ALDH1A2, SFRP1, LGI2, ADAMTS7P3, ANO1, CTSL3P, PDE4DIPP1, MTND3P20, COL22A1, ANKS1A, TRAV8-5, EPHA4, RSPO4,
DPP10, PCDHB17P, SLC18A2, USP40, SGCZ, KRTAP22-2, ADGRD1, KCNK3, CTSL, PRKCQ, TAFA1, HAND2, LYRM2, F2RL2, KCTD7, PTGIS, RGS7BP, RP11-174O3.3, BEX4, RP1-313L4.4, HSPB7, IBA57, DOK6, SPOPL, EDN3,
PROSER1, PABPC4L, PROCA1, NKAPL, PENK, SRIP2, LINC02693, UGT1A12P, RBM14-RBM4, SDR42E2, DCHS2, AMPD3, REM1, MYH13, CORO6, CALY, CIMIP2B, AC069368.3, NFASC, HAPLN2, SMCP, PMS2P2, VN1R87P, DEMA1, CYB5D2,
SNAP47, ZNF528, DKK2, RP11-541E12.1, ADRB2, CACNG4, AC037459.4, SUPT20HL2, PIAS3, CLEC11A, ANGPTL6, ZNF235, RP11-211N8.3, RAP2CP1, ADHFE1, SPMIP6, HIGD2B, RP11-729L2.2, RPL37AP1, CMC4, EIF4BP9, SH3BGR, RFESD, SPMAP2L, ISCA1P3,
IGF2, NGF, PDE4C, MYBPC2, ZNF324B, ZNF248, ABHD17AP6, RP11-97C18.1, FMC1, U91328.2, RP11-195F19.5, KANK2, RIBC2, MTERF2, ZNF728, PCDHB7, KLHDC8B, HOXA2, SLC25A15P5, CTD-2554C21.1, GPRASP2, STYXL1, RP11-51L5.7, LNP1, COL8A2,
GASK1A, METTL1, FRG2C, CTD-2135J3.4, UBE2F-SCLY, NLRP14, TMEM204, WDR86, C9orf43, FHL3, CETN3, TEC, KCNT2, TMEM200B, RP11-209A2.1, STARD13, BCL7B, TMEM216, HSPB6, CYP3A52P, PALD1, HNRNPA1P36, MPV17L2, NTMT1, RP11-846F4.6,
PLVAP, RP11-452D2.2, C5orf34, RP11-211G3.2, ZNF595, MYLKP1, DNAAF19, FAR2P3, RP11-290H9.2, ZBED8L, H3-7, SHF, IRAG1, PRR3, JPH4, BHMT2, STAG3L1, FDXACB1, THAP8, ETV2, PRDM8, RAB4B-EGLN2, ZBTB16, CLU, TMEM60,
ELP6, CTD-2006C1.13, PRKAR2B, KANSL1L, CNTN1, FHL5, TOLLIP, UGT2B10, PNCK, MGP, AGTR1, ADRA2B, ZNF570, SCARA3, C16orf86, FXYD6, JPH2, POP4, GHR, KHDRBS3, MROH8, ZNF449, BTBD3, GPR52, LIMS3,
ZNF821, UBXN2A, RP11-618I10.3, TMUB2, SOBP, UGT2B4, LDB3, UST, MEF2A, ZKSCAN8P1, AC009487.6, VCF2, ZBED8, CA11, CPE, PCDHGC4, FOXO6, MRPL55, NOL3, ANAPC15, HIRIP3, RELL1, UGT1A6, H2BC20P, MDGA1,
ZNF540, TMEM17, CCDC142, ZNF343, MTHFR, EEF1AKMT1, RP11-747H12.3, ZNRD2, SEMA6C, PCDH10, PEG3, SGCE, YPEL4, MEIS1, PCDHGC3, RPS10P3, CACNA1H, HPF1, GPX3, SLC25A41, RBPMS, PHOSPHO2, PANK2, TMOD1, NIF3L1,
KCNAB3, AC006022.4, C2orf42, HSPA12A, MKKS, AGFG2, FXYD1, UGT1A9, DNAJB5, EPHX1, COQ10B, DEFB124, PABPC5, TENT5B, NUDT13, ABHD5, DENND2B, RP11-1267H10.4, HES1, CCDC8, OR2L13, DOLPP1, TTC1, SYN3, MROH5,
SPOP, PMS2P1, HNRNPKP4, IFT43, LIN37, QRICH1, TIMM8A, ADPRM, SPRY4, CCDC7, AC006486.9, NHEJ1, UGT2A2, CHRDL1, SGCA, ARHGEF17, COL24A1, SLIT2, CLHC1, RP11-89K11.1, CCZ1B, OSER1, CYCSP49, CCNH, PRKG1
